Organism: Homo sapiens
Source: Harmonizome dataset HMDB Metabolites of Enzymes
Set type: metabolite
Association: protein-metabolite associations by manual literature curation
Measurement: association by literature curation

Genes (108):
- AGK (acylglycerol kinase)
- AKAP13 (A-kinase anchoring protein 13)
- ARAF (A-Raf proto-oncogene, serine/threonine kinase)
- ARHGAP29 (Rho GTPase activating protein 29)
- ARHGAP45 (Rho GTPase activating protein 45)
- ARHGEF2 (Rho/Rac guanine nucleotide exchange factor 2)
- ARHGEF28 (Rho guanine nucleotide exchange factor 28)
- AWAT1 (acyl-CoA wax alcohol acyltransferase 1)
- AWAT2 (acyl-CoA wax alcohol acyltransferase 2)
- BRAF (B-Raf proto-oncogene, serine/threonine kinase)
- CDC42BPA (CDC42 binding protein kinase alpha)
- CDC42BPB (CDC42 binding protein kinase beta)
- CDC42BPG (CDC42 binding protein kinase gamma)
- CDIPT (CDP-diacylglycerol--inositol 3-phosphatidyltransferase)
- CDS1 (CDP-diacylglycerol synthase 1)
- CDS2 (CDP-diacylglycerol synthase 2)
- CEL (carboxyl ester lipase)
- CHPT1 (choline phosphotransferase 1)
- CIT (citron rho-interacting serine/threonine kinase)
- DAGLA (diacylglycerol lipase alpha)
- DAGLB (diacylglycerol lipase beta)
- DEF8 (differentially expressed in FDCP 8 homolog)
- DGAT1 (diacylglycerol O-acyltransferase 1)
- DGAT2 (diacylglycerol O-acyltransferase 2)
- DGAT2L6 (diacylglycerol O-acyltransferase 2 like 6)
- DGKA (diacylglycerol kinase alpha)
- DGKB (diacylglycerol kinase beta)
- DGKD (diacylglycerol kinase delta)
- DGKE (diacylglycerol kinase epsilon)
- DGKG (diacylglycerol kinase gamma)
- DGKH (diacylglycerol kinase eta)
- DGKI (diacylglycerol kinase iota)
- DGKK (diacylglycerol kinase kappa)
- DGKQ (diacylglycerol kinase theta)
- GAL3ST1 (galactose-3-O-sulfotransferase 1)
- GMIP (GEM interacting protein)
- KSR1 (kinase suppressor of ras 1)
- KSR2 (kinase suppressor of ras 2)
- LIPC (lipase C, hepatic type)
- LIPE (lipase E, hormone sensitive type)
- LIPF (lipase F, gastric type)
- LIPG (lipase G, endothelial type)
- LPL (lipoprotein lipase)
- MOGAT1 (monoacylglycerol O-acyltransferase 1)
- MOGAT2 (monoacylglycerol O-acyltransferase 2)
- MOGAT3 (monoacylglycerol O-acyltransferase 3)
- MYO9B (myosin IXB)
- PCYT1A (phosphate cytidylyltransferase 1A, choline)
- PGS1 (phosphatidylglycerophosphate synthase 1)
- PITPNM1 (phosphatidylinositol transfer protein membrane associated 1)
- PLCB1 (phospholipase C beta 1)
- PLCB2 (phospholipase C beta 2)
- PLCB3 (phospholipase C beta 3)
- PLCB4 (phospholipase C beta 4)
- PLCD1 (phospholipase C delta 1)
- PLCD3 (phospholipase C delta 3)
- PLCD4 (phospholipase C delta 4)
- PLCE1 (phospholipase C epsilon 1)
- PLCG1 (phospholipase C gamma 1)
- PLCG2 (phospholipase C gamma 2)
- PLCH1 (phospholipase C eta 1)
- PLCH2 (phospholipase C eta 2)
- PLCZ1 (phospholipase C zeta 1)
- PLEKHM1 (pleckstrin homology and RUN domain containing M1)
- PLEKHM3 (pleckstrin homology domain containing M3)
- PLPP1 (phospholipid phosphatase 1)
- PLPP2 (phospholipid phosphatase 2)
- PLPP3 (phospholipid phosphatase 3)
- PNLIP (pancreatic lipase)
- PNLIPRP1 (pancreatic lipase related protein 1)
- PNLIPRP2 (pancreatic lipase related protein 2 (gene/pseudogene))
- PNLIPRP3 (pancreatic lipase related protein 3)
- PNPLA2 (patatin like domain 2, triacylglycerol lipase)
- PNPLA3 (patatin like domain 3, 1-acylglycerol-3-phosphate O-acyltransferase)
- PNPLA4 (patatin like domain 4, phospholipase and triacylglycerol lipase)
- PRKCA (protein kinase C alpha)
- PRKCB (protein kinase C beta)
- PRKCD (protein kinase C delta)
- PRKCE (protein kinase C epsilon)
- PRKCG (protein kinase C gamma)
- PRKCH (protein kinase C eta)
- PRKCI (protein kinase C iota)
- PRKCQ (protein kinase C theta)
- PRKCZ (protein kinase C zeta)
- PRKD1 (protein kinase D1)
- PRKD2 (protein kinase D2)
- PRKD3 (protein kinase D3)
- RAF1 (Raf-1 proto-oncogene, serine/threonine kinase)
- RAPGEF2 (Rap guanine nucleotide exchange factor 2)
- RASGRP1 (RAS guanyl releasing protein 1)
- RASGRP2 (RAS guanyl releasing protein 2)
- RASGRP4 (RAS guanyl releasing protein 4)
- RASSF1 (Ras association domain family member 1)
- ROCK1 (Rho associated coiled-coil containing protein kinase 1)
- ROCK2 (Rho associated coiled-coil containing protein kinase 2)
- SGMS1 (sphingomyelin synthase 1)
- SGMS2 (sphingomyelin synthase 2)
- SLC27A1 (solute carrier family 27 member 1)
- STAC3 (SH3 and cysteine rich domain 3)
- TNS2 (tensin 2)
- TRPC3 (transient receptor potential cation channel subfamily C member 3)
- TRPC6 (transient receptor potential cation channel subfamily C member 6)
- TRPC7 (transient receptor potential cation channel subfamily C member 7)
- UNC13A (unc-13 homolog A)
- UNC13B (unc-13 homolog B)
- UNC13C (unc-13 homolog C)
- VAV2 (vav guanine nucleotide exchange factor 2)
- VAV3 (vav guanine nucleotide exchange factor 3)

Gene set: DG(18:1n9/0:0/20:2n6)
Link: http://www.hmdb.ca/metabolites/HMDB56204
